# Palatal tremor

Organism: Homo sapiens
Source: Human Phenotype Ontology gene annotations

Palatal tremor (PT) is an involuntary, rhythmic and oscillatory movement of the soft palate. PT is a rare type of tremor involving the soft palate. It can be unilateral or bilateral.

Genes with this phenotype in their diseases (3):
- FTL (ferritin light chain): Neuroferritinopathy (ORPHA:157846, occasional)
- GFAP (glial fibrillary acidic protein): Alexander disease (OMIM:203450, 1/1); Alexander disease type I (ORPHA:363717, very rare); Alexander disease type II (ORPHA:363722, frequent)
- CYP27A1 (cytochrome P450 family 27 subfamily A member 1): Cerebrotendinous xanthomatosis (ORPHA:909, very rare)

Identifier: HP:0010530
Synonyms: Palatal myoclonus
Parent terms: is a Myoclonus
